DIG2 (Dig2p)
Saccharomyces cerevisiae, TFLink, small-scale evidence

Targets (1):
- IME1 (transcription factor IME1): synthetic genetic analysis [Yeastract]; PMID 24170807, 24236068
